fatty acid in-chain hydroxylase activity
Homo sapiens, Gene Ontology annotations

Catalysis of the reaction: fatty acid + O2 + 2 NADPH + H+ = fatty acid with in-chain hydroxy group + 2 NADP+ + H2O.

Identifier: GO:0052722
Parent terms: is a monooxygenase activity
Aspect: molecular function
Evidence codes: IDA direct assay; IEA electronic annotation

Genes annotated directly (1):
- CYP4Z1 (cytochrome P450 family 4 subfamily Z member 1): enables, IDA PMID:19090726; IDA PMID:29018033; IEA
